I-set domain containing
Homo sapiens, HGNC gene groups

References: PMID:9417933.

Identifier: HGNC group 593
Parent terms: subgroup of Immunoglobulin superfamily domain containing

Members (161):
ADAMTSL1, ADAMTSL3, ADGRA3, ADGRF5, ALPK2, ALPK3, BOC, BSG, CADM2, CD101, CDON, CEACAM20, CEACAM5, CHL1, CLMP, CNTN1, CNTN2, CNTN3, CNTN4, CNTN5, CNTN6, DCC, DSCAM, DSCAML1, EMB,
FGFR1, FGFR2, FGFR3, FGFR4, FGFRL1, FLT1, FLT4, FSTL4, FSTL5, HEPACAM2, HMCN1, HMCN2, HSPG2, IGDCC3, IGDCC4, IGFBP7, IGFBPL1, IGFN1, IGSF10, IGSF11, IGSF22, IGSF5, IGSF9, IGSF9B, IL1R1,
IL1RAPL1, IL33R, ISLR, JAM2, KALRN, KAZALD1, KDR, KIRREL1, KIRREL2, KIRREL3, L1CAM, LINGO1, LINGO2, LINGO3, LINGO4, LRFN1, LRFN2, LRFN3, LRFN4, LRFN5, LRIG1, LRIG2, LRIG3, LRIT1, LRIT2,
LRIT3, LRRC24, LRRC4, LRRC4B, LRRC4C, LRRN1, LRRN2, LRRN3, LSAMP, MAG, MDGA1, MDGA2, MERTK, MFAP3, MFAP3L, MUSK, MXRA5, MYBPC1, MYBPC2, MYBPC3, MYBPH, MYBPHL, MYLK, MYOM1, MYOM2,
MYOM3, MYOT, MYPN, NCAM1, NCAM2, NECTIN3, NEGR1, NEO1, NEXN, NFASC, NPTN, NRCAM, NRG1, NRG2, NTM, NTRK2, NTRK3, OBSCN, OBSL1, OPCML, PALLD, PAPLN, PDGFRA, PDGFRB, PDGFRL,
PRTG, PTK7, PTPRD, PTPRF, PTPRM, PTPRS, PXDN, PXDNL, ROBO1, ROBO2, ROBO3, ROBO4, ROR1, ROR2, SDK1, SDK2, SEMA3C, SIGLEC1, SIGLEC11, SIGLEC12, SIGLEC16, SIGLEC6, SPEG, TMIGD1, TRIO,
TTN, TYRO3, UNC5A, UNC5B, UNC5C, UNC5D, VCAM1, VSIG10, VSIG2, WFIKKN1, WFIKKN2
